galactoside O-acetyltransferase activity
Saccharomyces cerevisiae S288C, Gene Ontology annotations

Catalysis of the reaction: acetyl-CoA + a beta-D-galactoside = CoA + a 6-acetyl-beta-D-galactoside.

Identifier: GO:0008870
Parent terms: is a O-acetyltransferase activity
Aspect: molecular function
Evidence codes: IBA biological aspect of ancestor

Genes annotated directly (1):
- YJL218W (acetyltransferase): enables, IBA
